Phenotype: abnormal cell number
Species: Drosophila melanogaster
Database: FlyBase phenotype annotations (phenotypic class, or the anatomical structure affected)
Description: Phenotype that is an increase or decrease in the number of cells in a whole animal or in some specific organ, tissue or clone of cells compared to wild-type. This phenotype is not necessarily accompanied by defects in cell growth - there may be a greater or lesser number of cells in an otherwise normal volume of tissue.
Identifier: FBcv:0000709
Synonyms: cell number defective
Parent terms: is a phenotype
Child terms with annotated genes: decreased cell number (393); increased cell number (275)
Aspect: phenotypic class
Further genes annotated only to more specific terms: 557

Genes whose perturbation gives this phenotype (84):
- Delta (delta): Delta<NEQN2A-HA> (larval stage, somatic clone) PMID:37974242; Delta<K2R-NEQN2A-HA> (larval stage, somatic clone) PMID:37974242
- CycB (Cyclin B): CycB<2> (oogenesis, oogenesis) PMID:29198563
- sdk (sidekick): sdk<MB05054> (cell autonomous, pupal stage, somatic clone) PMID:31353315; sdk<Δ15> (adult stage) PMID:29361567; sdk<MB05054> (pupal stage) PMID:31353315
- Mtpalpha (Mitochondrial trifunctional protein alpha subunit): Mtpα<KO> (larval stage) PMID:32530419
- pros (prospero): pros<GFP-ΔN7-KI> (larval stage, somatic clone) PMID:31866201; pros<17> (embryonic stage) PMID:35939521
- NimB5 (Nimrod B5): NimB5<SK1> (larval stage) PMID:32009293
- Atg16 (Autophagy-related 16): Atg16<d129> (adult stage) PMID:28982685; Atg16<d67> (adult stage) PMID:28982685; Atg16<MI00187> (adult stage) PMID:28982685
- Mcm3 (Minichromosome maintenance 3): Mcm3<smu> PMID:27283469
- upd1 (unpaired 1): upd1<hs.PM> (oogenesis, oogenesis) PMID:11830571
- Src64B (Src oncogene at 64B): Src64B<Δ17> (adult stage, female) PMID:16775001
- brat (brain tumor): brat<11> (larval stage) PMID:16549393; brat<2L-150-11> (third instar larval stage) PMID:16564014
- heca (headcase): heca<43> (third instar larval stage) PMID:30841641; heca<Δ84> (third instar larval stage) PMID:30841641; heca<19> (third instar larval stage) PMID:30841641
- zfh2 (Zn finger homeodomain 2): zfh2<vii-2> (embryonic stage) PMID:33705738
- Cul5 (Cullin 5): Cul5<EY21463> (adult stage, recessive) PMID:20140218; Cul5<EY00051> (adult stage) PMID:20140218
- ago (archipelago): ago<4> (germline clone, oogenesis) PMID:12737805
- Orco (Odorant receptor co-receptor): Orco<2> (adult stage, progressive) PMID:38832356
- numb (numb): numb<S3992> (embryonic stage) PMID:29869981; numb<S4439> (embryonic stage) PMID:29869981; numb<S1342> (embryonic stage) PMID:29869981
- mxc (multi sex combs): mxc<1> (larval stage) PMID:37626857
- CG32547 (uncharacterized protein): GulpR<f06408> (adult stage) PMID:41385596
- aop (anterior open): aop<SY3> (adult stage) PMID:30412049; aop<SY5> (adult stage) PMID:30412049; aop<SY4> (adult stage) PMID:30412049
- hh (hedgehog): hh<ts2> (oogenesis, oogenesis, temperature conditional) PMID:10769240
- Myt1 (Myt1): Myt1<1> (spermatogenesis) PMID:16107480
- Nrg (Neuroglian): Nrg<l4> (adult stage, somatic clone) PMID:33961791; Nrg<G0413> (adult stage, somatic clone) PMID:33961791
- CG14545 (uncharacterized protein): bbn<null> (oogenesis, oogenesis, recessive) PMID:40663062
- Rbf (Retinoblastoma-family protein): Rbf<14> (somatic clone, spermatogenesis) PMID:35545055
- senju (senju): senju<1> (third instar larval stage) PMID:25901322
- trr (trithorax-related): trr<C2375X> (embryonic stage) PMID:40172069; trr<B> (embryonic stage) PMID:40172069
- IntS1 (Integrator 1): IntS1<EY18784> (larval stage, somatic clone) PMID:31018143
- vib (vibrator): vib<1105> (larval stage, somatic clone) PMID:29482721
- RpS5b (Ribosomal protein S5b): RpS5b<CRISPR> (oogenesis, oogenesis) PMID:34495316
- Strip (Striatin interacting protein): Strip<jam> (third instar larval stage) PMID:31164352
- Atg101 (Autophagy-related 101): Atg101<6h> (adult stage) PMID:30760524
- InR (Insulin-like receptor): InR<E19> (dominant, first instar larval stage) PMID:23022298; InR<93Dj-4> (dominant, prepupal stage) PMID:23022298
- Qsox1 (Quiescin sulfhydryl oxidase 1): Qsox1<KG04615> (embryonic stage 12) PMID:30910009
- N (Notch): N<55e11> (oogenesis, somatic clone) PMID:11390359; N<X81K1> (oogenesis, somatic clone) PMID:11390359
- CG15570 (uncharacterized protein): CG15570<MI06763> (female) PMID:32690584
- Mtpbeta (Mitochondrial trifunctional protein beta subunit): Mtpβ<KO> (larval stage) PMID:32530419
- TSG101 (Tumor susceptibility gene 101): TSG101<2> (adult stage, somatic clone) PMID:16256744
- mael (maelstrom): mael<M391> (male) PMID:19758565
- Exd2 (Exonuclease 3'-5' domain-containing 2): Exd2<EY03872> (adult stage, female, progressive) PMID:29335528
- barc (barricade): barc<m4-2> (somatic clone) PMID:28935704
- IntS8 (Integrator 8): IntS8<SH1314> (larval stage, somatic clone) PMID:31018143
- DNaseII (Deoxyribonuclease II): DNaseII<lo> (embryonic stage, maternal effect) PMID:33863891
- Egfr (Epidermal growth factor receptor): Egfr<S2145> (embryonic stage) PMID:29869981; Egfr<f2> (embryonic stage) PMID:29869981; Egfr<S0167> (embryonic stage) PMID:29869981; 2 more
- CG17202 (uncharacterized protein): Mycbp<null> (oogenesis, oogenesis) PMID:41325460
- p115 (p115): p115<KO> (germline clone, progressive, spermatogenesis) PMID:37683644
- sip: sip<3> (oogenesis, oogenesis) PMID:11973305; sip<1> (oogenesis, oogenesis) PMID:11973305; sip<2> (oogenesis, oogenesis) PMID:11973305
- Oatp74D (Organic anion transporting polypeptide 74D): Oatp74D<Δ4> (P-stage, somatic clone) PMID:38096823
- trx (trithorax): trx<E2> (embryonic stage) PMID:40172069
- eIF4A (eukaryotic translation initiation factor 4A): eIF4A<1006> (somatic clone, spermatogenesis) PMID:40067813; eIF4A<1013> (somatic clone, spermatogenesis) PMID:40067813
- ph-p (polyhomeotic proximal): ph-p<lac> (oogenesis, oogenesis) PMID:14993188
- ppan (peter pan): ppan<j6B6> (germline clone, oogenesis) PMID:10359593
- Fer3 (48 related 3): Fer3<FRT.stop.2A-lexA> (embryonic stage) PMID:41122815
- Su(var)2-1 (Suppressor of variegation 2-1): Su(var)2-1<ova-1> (oogenesis, oogenesis, recessive) PMID:30648969
- cno (canoe): cno<R2> (somatic clone, third instar larval stage) PMID:28619817; cno<ΔDIL.GFP> (P-stage) PMID:38323935
- S (Star): S<S4550> (embryonic stage) PMID:29869981
- gl (glass): gl<3> (P-stage) PMID:27105580; gl<60j> (P-stage) PMID:27105580; gl<60j> (P-stage) PMID:39154080
- Set1 (SET domain containing 1): Set1<G5> (embryonic stage) PMID:40172069; Set1<G12> (embryonic stage) PMID:40172069
- mir-34 (mir-34 stem loop): mir-34<null> (adult stage) PMID:41381577
- wun2 (wunen-2): wun2<N14> (embryonic stage, maternal effect) PMID:33863891
- cutlet (cutlet): cutlet<unspecified> (adult stage) PMID:11161570
- ct (cut): ct<C145> (somatic clone) PMID:29714689
- strat (stratum): strat<CRISPR> (P-stage, somatic clone) PMID:29967125
- mid (midline): mid<S0021> (embryonic stage) PMID:29869981; mid<S2961> (embryonic stage) PMID:29869981
- whd (withered): whd<1> (larval stage) PMID:32530419
- fu (fused): fu<52> (oogenesis, oogenesis) PMID:12163413
- Fmr1 (Fragile X messenger ribonucleoprotein 1): Fmr1<Δ113M> (oogenesis, oogenesis) PMID:34531401
- Hecw (Hecw ubiquitin protein ligase): Hecw<CI> (oogenesis, oogenesis) PMID:34531401; Hecw<KO> (oogenesis, oogenesis) PMID:34531401
- raw (raw): raw<1> (embryonic stage) PMID:22114909
- rut (rutabaga): Adcy1<rut-2080> (adult stage) PMID:39333212
- usp (ultraspiracle): usp<2> (P-stage, somatic clone) PMID:38096823; usp<3> (P-stage, somatic clone) PMID:38096823
- Ctr9 (Ctr9): Ctr9<12P023> (embryonic stage) PMID:27520958
- Ret (Ret oncogene): Ret<MEN2B.GMR> (pupal stage) PMID:15965261
- p53 (p53): p53<5A-1-4> (embryonic stage) PMID:33863891
- Cpes (Ceramide phosphoethanolamine synthase): Cpes<KO> (male, spermatogenesis) PMID:30185559
- omd (oocyte maintenance defects): omd<126> (larval stage, somatic clone) PMID:31018143; omd<348> (larval stage, somatic clone) PMID:31018143
- C1GalTA (Core 1 Galactosyltransferase A): C1GalTA<2.1> (embryonic stage 12) PMID:30910009
- spi (spitz): spi<S3384> (embryonic stage) PMID:29869981
- BHD (Birt-Hogg-Dube): BHD<null> (recessive) PMID:23799055
- CAP (CAP): CAP<49e> (embryonic stage) PMID:32469960; CAP<42b> (embryonic stage) PMID:32469960
- polo (polo): polo<S025604> (embryonic stage) PMID:22814603
- Eip93F (Ecdysone-induced protein 93F): Eip93F<Δ2> (P-stage, somatic clone) PMID:38096823
- l(2)gl (lethal (2) giant larvae): l(2)gl<1> (third instar larval stage) PMID:16564014
- Bx (Beadex): Bx<J> (dominant, wandering third instar larval stage) PMID:31819023; Bx<1> (dominant, wandering third instar larval stage) PMID:31819023
